Disease: branchiooculofacial syndrome
Species: Caenorhabditis elegans
Database: Alliance of Genome Resources disease annotations
Description: A syndrome that is characterized by low birth weight and growth retardation, bilateral branchial clefts.
Identifier: DOID:0050691
Synonyms: BOFS; BOF syndrome; branchial clefts with characteristic facies, growth retardation, imperforate nasolacrimal duct, and premature aging; branchio oculo facial syndrome; hemangiomatous branchial clefts lip pseudocleft syndrome; lip pseudocleft hemangiomatous branchial cyst syndrome
Parent terms: is a autosomal dominant disease; is a syndrome; is a Multiple Abnormalities
Evidence codes: IEA electronic annotation

Associated genes (4):
- aptf-3 (Transcription factor AP-2 C-terminal domain-containing protein): implicated via orthology, IEA based on TFAP2A (Hsa)
- aptf-4 (Transcription factor aptf-4): implicated via orthology, IEA based on TFAP2A (Hsa)
- aptf-1 (Transcription factor aptf-1): implicated via orthology, IEA based on TFAP2A (Hsa)
- aptf-2 (Transcription factor aptf-2): implicated via orthology, IEA based on TFAP2A (Hsa)
